Organism: Caenorhabditis elegans
Source: WormEnrichr library GO Biological Process AutoRIF Predicted zscore
Set type: genes predicted for the term from their co-expression with genes already linked to it

Genes (200):
rad-54.L act-2 mex-6 C27D9.1 him-17 trcs-2 F40F8.11 lex-1 nemp-1 xnd-1 orc-1 H31G24.3 F26A1.1 usip-1 Y14H12B.2 har-2 mbtr-1 lin-54 zif-1 sup-17 mcm-3 cyk-4 zyg-11 tbp-1 ulp-1
hcp-1 gpd-1 ima-2 isw-1 T24D1.2 oma-2 ani-1 mex-1 ced-3 wee-1.3 skr-17 T22D1.5 citk-2 rmh-1 sep-1 cdc-25.1 hira-1 gon-14 memi-1 nefr-1 rcor-1 Y24F12A.1 memi-2 picc-1 hat-1
dscc-1 glp-1 crml-1 samp-1 ergo-1 npp-8 cbd-1 gyg-2 puf-7 sun-1 smc-6 W03C9.2 ifet-1 sumv-1 T19H12.2 K09E3.7 dsb-2 F48A11.4 pup-2 F26G5.1 W04A8.6 dsh-2 pig-1 egg-3 puf-11
zen-4 B0261.7 cpg-1 tim-1 F31F6.2 K12D12.5 pole-1 W06B4.1 C13G5.2 scc-1 trcs-1 cye-1 unc-71 fbxa-170 mex-5 F52B5.2 F14H3.5 dut-1 tdpt-1 wdr-5.3 abi-1 meg-1 meg-2 hop-1 inx-22
orc-4 ubq-1 snpc-1.2 wago-1 puf-6 rnp-8 F23D12.2 nos-1 plk-1 npp-14 aka-1 ent-5 air-1 F33E11.3 fsn-1 cyb-2.1 marc-3 drsh-1 gld-3 daf-18 pie-1 ubxn-6 mip-2 sin-3 era-1
F46B6.5 C50E3.5 dnsn-1 ima-1 imb-2 mcm-2 pgap-1 cyb-2.2 ztf-8 icp-1 snpc-4 cpb-3 brf-1 meg-4 F41G3.6 mes-1 deps-1 C50B6.3 ari-1.4 klc-1 R04D3.3 F26G1.1 gon-4 nasp-2 rga-3
F56C9.6 sqv-5 pqn-59 meg-3 rad-51 gla-3 tcab-1 Y43E12A.3 mcm-4 efl-1 zwl-1 mip-1 mig-5 dnj-5 spn-4 cpna-3 oops-1 rif-1.1 puf-5 mcm-10 C08F8.3 mes-4 fem-3 mina-1 mei-1
pcn-1 T12G3.6 mcm-7 F14D7.2 srgp-1 tbc-2 mut-7 czw-1 memi-3 H04D03.2 mre-11 hsr-9 C50F2.2 hrde-1 gras-1 gsox-1 hpo-40 rnr-1 C49F5.6 pold-1 lotr-1 pos-1 npp-10 T07C4.3 bath-42

Gene set: nuclear envelope organization (GO:0006998)
